JHH-6
Homo sapiens, Harmonizome dataset COSMIC Cell Line Gene CNV Profiles

cell line derived from liver (Cancer Cell Line Encyclopedia)

Set type: cell line
Association: gene-cell line associations by copy number variation of gene across cell lines
Measurement: copy number variation by microarray

High copy number (2):
- POTED (POTE ankyrin domain family member D)
- MIR3156-3 (microRNA 3156-3)

Low copy number (2):
- UGT2B28 (UDP glucuronosyltransferase family 2 member B28)
- FFAR3 (free fatty acid receptor 3)
